microRNA set: ZNF281
Species: Homo sapiens
Database: miEAA, NPInter mature

microRNAs (100):
hsa-miR-3144-3p, hsa-miR-551b-3p, hsa-miR-34a-3p, hsa-miR-126-3p, hsa-miR-181d-5p, hsa-miR-1256, hsa-miR-657, hsa-miR-633, hsa-miR-630, hsa-miR-183-3p, hsa-miR-7-2-3p, hsa-miR-376c-3p, hsa-miR-130a-3p, hsa-miR-766-3p, hsa-miR-371a-3p, hsa-miR-877-3p, hsa-miR-4275, hsa-miR-23a-3p, hsa-miR-18a-3p, hsa-miR-449a, hsa-miR-34b-3p, hsa-miR-4253, hsa-miR-142-3p, hsa-miR-323a-3p, hsa-miR-1253,
hsa-miR-26a-2-3p, hsa-miR-4282, hsa-miR-3122, hsa-miR-548s, hsa-miR-411-3p, hsa-miR-33a-3p, hsa-miR-4261, hsa-miR-513c-5p, hsa-miR-3065-3p, hsa-miR-449b-3p, hsa-miR-588, hsa-miR-4273, hsa-miR-875-3p, hsa-miR-20a-3p, hsa-miR-4280, hsa-miR-373-3p, hsa-miR-181c-3p, hsa-miR-181a-3p, hsa-miR-382-3p, hsa-miR-1302, hsa-miR-26a-1-3p, hsa-miR-18b-3p, hsa-miR-1265, hsa-miR-508-3p, hsa-miR-664a-3p,
hsa-miR-3179, hsa-miR-616-3p, hsa-miR-543, hsa-miR-3194-5p, hsa-miR-596, hsa-miR-4298, hsa-miR-221-3p, hsa-miR-526b-3p, hsa-miR-769-3p, hsa-miR-488-3p, hsa-miR-106b-3p, hsa-miR-518b, hsa-miR-651-5p, hsa-miR-17-3p, hsa-miR-34c-3p, hsa-miR-2116-3p, hsa-miR-518d-3p, hsa-miR-3156-5p, hsa-miR-2115-3p, hsa-miR-20b-3p, hsa-miR-3163, hsa-miR-888-3p, hsa-miR-23b-3p, hsa-miR-495-3p, hsa-miR-570-3p,
hsa-miR-3202, hsa-miR-4255, hsa-miR-33b-3p, hsa-miR-181b-5p, hsa-miR-7-1-3p, hsa-miR-106a-3p, hsa-miR-449c-3p, hsa-miR-638, hsa-miR-561-3p, hsa-miR-494-3p, hsa-miR-199a-3p, hsa-miR-518f-3p, hsa-miR-548t-5p, hsa-miR-499a-3p, hsa-miR-519d-3p, hsa-miR-518a-3p, hsa-miR-586, hsa-miR-4293, hsa-miR-4262, hsa-miR-514b-3p, hsa-miR-518c-3p, hsa-miR-4302, hsa-miR-548n, hsa-miR-199b-3p, hsa-miR-2117
